Set: T67-Small-Intestine Male 8W
Species: Rattus norvegicus
Database: Enrichr library MoTrPAC 2023
Set type: genes responding to endurance training in rat tissues
Resource: https://motrpac-data.org/

Up-regulated or higher (10):
Gsto2 Ins2 AC117058.1 AABR07065656.4 AABR07016428.1 AABR07065705.3 AABR07017626.1 Dcun1d2 Cpne1 LOC103690173
